Disease: multiple myeloma
Species: Rattus norvegicus
Database: Rat Genome Database disease ontology annotations
Description: A myeloid neoplasm that is located in the plasma cells in bone marrow.
Identifier: DOID:9538
Synonyms: Kahler disease; multiple myelomas; myeloma; myelomatosis; plasma cell myeloma; plasma cell myelomas
Parent terms: is a lymphoproliferative syndrome; is a myeloid neoplasm; is a vascular hemostatic disease; is a plasma cell neoplasm; is a Paraproteinemias
Child terms with annotated genes: plasma cell leukemia (2)
Evidence codes: IAGP association of genotype and phenotype; ISO sequence orthology; ISS sequence or structural similarity

Genes annotated directly (130):
- Kras (KRAS proto-oncogene, GTPase): ISO from ClinVar PMID:12460918; ISO from ClinVar PMID:15696205; ISO PMID:16321859
- Tyms (thymidylate synthetase): treatment, ISO PMID:17512053
- Spp1 (secreted phosphoprotein 1): ISO PMID:16208410
- Ccn1 (cellular communication network factor 1): exacerbates, ISO PMID:25061178; ISO PMID:28035364
- Vegfa (vascular endothelial growth factor A): susceptibility, ISO PMID:24687381
- Cd40lg (CD40 ligand): disease progression, ISO PMID:27243341 | treatment, ISO PMID:15565183; ISO PMID:22403003
- Tp53 (tumor protein p53): ISO from ClinVar PMID:10411893 | disease progression, ISO PMID:22261445; ISO PMID:24611901 | treatment, ISO PMID:12745272
- Polr1g (RNA polymerase I subunit G): sexual dimorphism, ISO PMID:17131345
- Fcgr2a (Fc gamma receptor 2A): disease progression, ISO PMID:25850245 | susceptibility, ISO PMID:17315188
- Xdh (xanthine dehydrogenase): ISO PMID:32856850
- Il1a (interleukin 1 alpha): ISO PMID:1777241; ISO PMID:17926179; ISO PMID:25469832
- Bnip3 (BCL2 interacting protein 3): ISO from CTD PMID:18172295
- RT1-CE16 (RT1 class I, locus CE16): ISO from CTD PMID:17283154
- Alb (albumin): disease progression, ISO PMID:17096887
- Cdk4 (cyclin-dependent kinase 4): ISO from ClinVar PMID:11756559
- Pf4 (platelet factor 4): ameliorates, ISO PMID:21693026
- Mir17 (microRNA 17): disease progression, ISO PMID:23718138
- Mir19a (microRNA 19a): ISO from CTD PMID:29687521
- Cd40 (CD40 molecule): treatment, ISO PMID:10866315
- Cdkn2a (cyclin-dependent kinase inhibitor 2A): ISO from CTD PMID:16008847 | disease progression, ISO PMID:12681979
- Icam1 (intercellular adhesion molecule 1): ISO PMID:7686390 | treatment, ISO PMID:7834632
- Mir155 (microRNA 155): ISO PMID:28446295 | disease progression, ISO PMID:25497370
- Nras (NRAS proto-oncogene, GTPase): ISO from ClinVar PMID:10598665 | treatment, ISO PMID:24335104
- Tnfrsf17 (TNF receptor superfamily member 17): ISO PMID:15692072
- Ctla4 (cytotoxic T-lymphocyte-associated protein 4): susceptibility, ISO PMID:11167807
- Il1b (interleukin 1 beta): ISO PMID:17926179
- Ulk4 (unc-51 like kinase 4): ISO from CTD PMID:22120009
- Lrrc56 (leucine rich repeat containing 56): ISO from ClinVar PMID:11150980
- Met (MET proto-oncogene, receptor tyrosine kinase): ISO PMID:11830493
- Cd86 (CD86 molecule): ISO from CTD PMID:16611307 | severity, ISO PMID:22705596
- Nfkbia (NFKB inhibitor alpha): ISO PMID:12377412; ISO PMID:16540234
- Pthlh (parathyroid hormone-like hormone): ISO from CTD PMID:11054717
- Ccnd2 (cyclin D2): ISO PMID:15755896
- Xrcc3 (X-ray repair cross complementing 3): disease progression, ISO PMID:17131345
- Hspb1 (heat shock protein family B (small) member 1): ISO from CTD PMID:12855565
- Alkbh5 (alkB homolog 5, RNA demethylase): ISO from CTD PMID:35038059
- Bcl2l1 (Bcl2-like 1): ISO from CTD PMID:12429644; ISO PMID:14656874
- Hk1 (hexokinase 1): ISO PMID:19996089
- Abcg2 (ATP binding cassette subfamily G member 2): treatment, ISO PMID:16917002; ISO PMID:26314844
- Runx1 (RUNX family transcription factor 1): ISO PMID:12560229
- Mefv (MEFV innate immunity regulator, pyrin): susceptibility, ISO PMID:25202401
- Mir92a1 (microRNA 92a-1): ISO from CTD PMID:29687521
- Rbbp8 (RB binding protein 8, endonuclease): exacerbates, ISO PMID:30622325
- Tnfrsf13b (TNF receptor superfamily member 13B): ISO from CTD PMID:23955597
- Gstp1 (glutathione S-transferase pi 1): disease progression, ISO PMID:23953887 | treatment, ISO PMID:17512053
- Fgfr3 (fibroblast growth factor receptor 3): ISO from ClinVar PMID:10053006; ISO from CTD PMID:21936542
- Csf3 (colony stimulating factor 3): ISO from CTD PMID:7534716
- Robo1 (roundabout guidance receptor 1): ameliorates, ISO PMID:34268498
- Il4r (interleukin 4 receptor): susceptibility, ISO PMID:17315188
- Gpx1 (glutathione peroxidase 1): ISO PMID:8599825
- Nox1 (NADPH oxidase 1): ISO PMID:32856850
- Xrcc4 (X-ray repair cross complementing 4): susceptibility, ISO PMID:17901044
- Ccnd3 (cyclin D3): ISO PMID:15755896
- Xrcc5 (X-ray repair cross complementing 5): susceptibility, ISO PMID:17901044
- Nono (non-POU domain containing, octamer-binding): exacerbates, ISO PMID:32410217
- Il1rn (interleukin 1 receptor antagonist): ISO PMID:17926179
- Parp1 (poly (ADP-ribose) polymerase 1): ISO from CTD PMID:21917757
- Cyp2c6 (cytochrome P450, family 2, subfamily C, polypeptide 6): treatment, ISO PMID:17666363
- Tfrc (transferrin receptor): treatment, ISO PMID:21654517
- Tnfrsf10b (TNF receptor superfamily member 10b): treatment, ISO PMID:16531263
- Recql4 (RecQ like helicase 4): ISO from ClinVar PMID:28492532
- Pon1 (paraoxonase 1): severity, ISO PMID:25520116 | susceptibility, ISO PMID:15136237 | treatment, ISO PMID:22348216
- Muc1 (mucin 1, cell surface associated): ISO from CTD PMID:9949172
- Csf2 (colony stimulating factor 2): ISO from CTD PMID:7540856
- Pramex1 (PRAME like, X-linked 1): ISO from CTD PMID:16179254 | severity, ISO PMID:24791872
- Pml (PML nuclear body scaffold): severity, ISO PMID:22906876
- Nqo1 (NAD(P)H quinone dehydrogenase 1): ISO from CTD PMID:16949155; ISO PMID:18156703
- Prmt5 (protein arginine methyltransferase 5): ISO from CTD PMID:29158558
- Braf (B-Raf proto-oncogene, serine/threonine kinase): ISO from ClinVar PMID:12068308
- Fto (FTO, alpha-ketoglutarate dependent dioxygenase): ISO PMID:34274946
- Tnfsf8 (TNF superfamily member 8): ISO from CTD PMID:9058727
- Cfhr1 (complement factor H-related 1): treatment, ISO PMID:22348216
- Ace (angiotensin I converting enzyme): ISO PMID:22345095
- Fgg (fibrinogen gamma chain): treatment, ISO PMID:22348216
- Yy1 (YY1 transcription factor): ISO from CTD PMID:35038059
- Ercc1 (ERCC excision repair 1, endonuclease non-catalytic subunit): treatment, ISO PMID:21435719
- Cyp1a1 (cytochrome P450, family 1, subfamily a, polypeptide 1): susceptibility, ISO PMID:18285692
- B2m (beta-2 microglobulin): ISO from ClinVar PMID:26619011; ISO PMID:32856850
- Notch2 (notch receptor 2): ISO PMID:14726396
- Gstt1 (glutathione S-transferase theta 1): ISO from CTD PMID:16949155 | susceptibility, ISO PMID:15136237
- Apoe (apolipoprotein E): treatment, ISO PMID:22348216
- Ccl2 (C-C motif chemokine ligand 2): ISO from CTD PMID:16918137
- Cbx7 (chromobox 7): ISO from CTD PMID:23955597 | susceptibility, ISO PMID:23955597
- Ercc2 (ERCC excision repair 2, TFIIH core complex helicase subunit): disease progression, ISO PMID:22183071 | sexual dimorphism, ISO PMID:17131345
- Faslg (Fas ligand): disease progression, ISO PMID:16321857
- Xpo5 (exportin 5): severity, ISO PMID:22539802
- Crebbp (CREB binding lysine acetyltransferase): ISO from ClinVar PMID:28492532
- Mtr (5-methyltetrahydrofolate-homocysteine methyltransferase): susceptibility, ISO PMID:17655928
- Psors1c2 (psoriasis susceptibility 1 candidate 2): ISO from CTD PMID:23955597
- Btg1 (BTG anti-proliferation factor 1): ISO from CTD PMID:16918137
- Mir320a (microRNA 320a): ameliorates, ISO PMID:27086852
- Gstm1 (glutathione S-transferase mu 1): severity, ISO PMID:17653713
- Bcl2 (BCL2, apoptosis regulator): ISO from CTD PMID:12429644
- Tert (telomerase reverse transcriptase): ISO PMID:11237381
- Mtrr (5-methyltetrahydrofolate-homocysteine methyltransferase reductase): susceptibility, ISO PMID:17655928
- Hras (HRas proto-oncogene, GTPase): ISO from ClinVar PMID:11150980
- Mcl1 (MCL1 apoptosis regulator, BCL2 family member): ISO from CTD PMID:12429644
- Cd46 (CD46 molecule): ISO PMID:16728275
- Lig4 (DNA ligase 4): ISO from CTD; ISO from OMIM; ISO from ClinVar PMID:11779494; 1 more
- Chi3l1 (chitinase 3 like 1): severity, ISO PMID:16930142
- Sod2 (superoxide dismutase 2): ISO from CTD PMID:15908783; ISO PMID:15908783
- Flt3lg (Fms related receptor tyrosine kinase 3 ligand): disease progression, ISO PMID:26521986
- Hfe (homeostatic iron regulator): susceptibility, ISO PMID:10383894
- Chek2 (checkpoint kinase 2): ISO from ClinVar PMID:15492928
- Igf2r (insulin-like growth factor 2 receptor): ISO PMID:29940770
- Maf (MAF bZIP transcription factor): ISS from MouseDO
- Ephx1 (epoxide hydrolase 1): ISO from CTD PMID:16949155 | susceptibility, ISO PMID:16949155
- Tnf (tumor necrosis factor): treatment, ISO PMID:12200397
- Il10 (interleukin 10): ISO PMID:11307152 | disease progression, ISO PMID:11022130
- Ccnd1 (cyclin D1): ISO from OMIM; ISO PMID:15755896; ISO from CTD PMID:23502783 | susceptibility, ISO PMID:23502783
- Sparc (secreted protein acidic and cysteine rich): ISO from CTD PMID:18172295 | disease progression, ISO PMID:23699600
- Crbn (cereblon): ISO from CTD PMID:26186254
- Bcl2l10 (Bcl2-like 10): ISO PMID:27455953
- Cbl (Cbl proto-oncogene): ISO PMID:23948411
- Ranbp2 (RAN binding protein 2): ISO PMID:19171422
- Dsg2 (desmoglein 2): disease progression, ISO PMID:34245117
- Gpx3 (glutathione peroxidase 3): disease progression, ISO PMID:23699600
- Mettl3 (methyltransferase 3, N6-adenosine-methyltransferase complex catalytic subunit): ISO from CTD PMID:35038059
- Irf4 (interferon regulatory factor 4): ISO PMID:10557056; ISO from CTD PMID:18568025 | disease progression, ISO PMID:17690696 | treatment, ISO PMID:21707574
- H19 (H19 imprinted maternally expressed transcript): severity, ISO PMID:29470951
- Eng (endoglin): severity, ISO PMID:23576184
- Mir27a (microRNA 27a): ISO from CTD PMID:35038059
- Tgfb1 (transforming growth factor, beta 1): ISO PMID:22560388 | disease progression, ISO PMID:23699600
- Mettl14 (methyltransferase 14, N6-adenosine-methyltransferase non-catalytic subunit): ISO from CTD PMID:35038059
- Irf8 (interferon regulatory factor 8): ISO PMID:23114132
- Mthfr (methylenetetrahydrofolate reductase): ISO PMID:24839819
- Rbp1 (retinol binding protein 1): disease progression, ISO PMID:23699600
- Nuak1 (NUAK family kinase 1): ISO from CTD PMID:26873845
- Ythdf1 (YTH N6-methyladenosine RNA binding protein F1): ISO from CTD PMID:35038059
- Il6 (interleukin 6): ISO from CTD PMID:12855565

Genes annotated directly: ISO from ClinVar (33):
Lats1, Eif1ax, Sgk1, Tcf3, Bcorl1, Arid4a, H3c1, Il7r, Mst1r, Aurka, Fat1, Mga, Bap1, Tet2, Samhd1, Kdm5c, Ncor2, Flt3, Bard1, Dnmt3a, Atm, Pik3r2, Tet3, Nf1, Kmt2c,
Hdac4, Erf, H1f4, Cdkn2c, Yap1, Sh2b3, Rxra, Dis3

Shown not to apply (10):
- Nqo1 : no association, ISO PMID:18061666
- Tyms : no association, ISO PMID:17655928
- Gstm1 : no association, IAGP PMID:15136237
- Gstt1 : no association, ISO PMID:12624497
- Cyp2c6 : no association, ISO PMID:20684753
- Gstp1 : no association, ISO PMID:18061666
- Il1rn : no association, ISO PMID:10848780
- Cyp2d4 (cytochrome P450, family 2, subfamily d, polypeptide 4): no association, ISO PMID:20684753
- Tnf : no association, ISO PMID:12815949
- Ephx1 : no association, ISO PMID:19736056; ISO PMID:24521996
